# eggshell formation

Organism: Drosophila melanogaster
Source: Gene Ontology annotations
Aspect: biological process
Evidence codes: IMP mutant phenotype

Construction of the eggshell, a product of the somatic follicle cell epithelium and a structure that supports the egg in a hostile environment, minimizing water loss whilst allowing gas exchanges essential for embryonic respiration.

Genes annotated directly (3):
- Nup107 (Nucleoporin 107kD): involved in, IMP PMID:26485283
- 18w (18 wheeler): involved in, IMP PMID:16607637
- wun (wunen): involved in, IMP PMID:37508432

Further genes annotated to more specific terms (56):
bun, Cad99C, capu, CG1077, CG12517, CG12716, CG13299, CG13998, CG14187, CG15721, CG32642, CG4066, chif, clos, Cp15, Cp16, Cp18, Cp19, Cp36, Cp38, Cp7Fa, Cp7Fb, Cp7Fc, Cyp18a1, dec,
dpp, dup, Egfr, emc, fs(1)M3, fs(1)N, Fs(2)Ket, fs(2)ltoPP43, grk, H15, hep, Ilp8, Lis-1, mfr, mid, mir-318, Muc12Ea, Mur11Da, polybromo, psd, Pxt, Ras85D, rhi, slmb, spir,
tor, Vm26Aa, Vm26Ab, Vm26Ac, Vm32E, Vml

Identifier: GO:0030703
Parent terms: is a developmental process involved in reproduction; is a anatomical structure formation involved in morphogenesis; part of oogenesis
Child terms with annotated genes: chorion-containing eggshell formation (56)
